Pulmonary arterial hypertension with lack of acute response to NO challenge
Homo sapiens, Human Phenotype Ontology gene annotations

A form of pulmonary arterial hypertension with lack of adequate hemodynamic response to NO challenge (adequate response is defined as a reduction of mean pulmonary artery pressure (mPAP) of at least 10 mmHg to reach an absolute value of mPAP 40 mmHg or less with an increased or unchanged cardiac output (CO) in response to inhaled nitric oxide at 10-20 ppm).

Identifier: HP:0033424
Parent terms: is a Pulmonary arterial hypertension

Genes with this phenotype in their diseases (2):
- SOX17 (SRY-box transcription factor 17): primary pulmonary hypertension 7 (OMIM:621248, 13/15)
- KCNK3 (potassium two pore domain channel subfamily K member 3): pulmonary hypertension, primary, 4 (OMIM:615344, 5/5)
